Organism: Rattus norvegicus
Source: Gene Ontology annotations
Aspect: biological process
Evidence codes: IDA direct assay; IEA electronic annotation; IMP mutant phenotype; ISO sequence orthology

Genes annotated directly (1):
- Fzd9 (frizzled class receptor 9): involved in, IDA (occurs in glutamatergic synapse; occurs in hippocampal formation) PMID:27402827; IMP (occurs in glutamatergic synapse; occurs in hippocampal formation) PMID:27402827

Genes annotated directly: involved in, ISO (4):
- Wnt5a (Wnt family member 5A)
- Myo5a (myosin VA)
- Synpo (synaptopodin)
- Grid2ip (Grid2 interacting protein)

Genes annotated directly: involved in, IEA (6):
Slc8a3 Slc8a2 Slc8a1 Itpr1 Calb1 Atp2b2

GO term: regulation of postsynaptic cytosolic calcium ion concentration
Any process that regulates the concentration of calcium in the postsynaptic cytosol.
Identifier: GO:0099566
Synonyms: regulation of postsynaptic cytosolic calcium levels
Parent terms: is a regulation of cytosolic calcium ion concentration
